BAP1-related tumor predisposition syndrome
Homo sapiens, Orphanet rare diseases and associated genes

BAP1-related tumor predisposition syndrome (TPDS) is an inherited cancer-predisposing syndrome, associated with germline mutations in BAP1 tumor suppressor gene. The most commonly observed cancer types include uveal melanoma, malignant mesothelioma, renal cell carcinoma, lung, ovarian, pancreatic, breast cancer and meningioma, with variable age of onset. Common cutaneous manifestations include malignant melanoma, basal cell carcinoma and benign melanocytic BAP1-mutated atypical intradermal tumors (MBAIT) presenting as multiple skin-coloured to reddish-brown dome-shaped to pedunculated, well-circumscribed papules with an average size of 5 mm, histologically predominantly composed of epithelioid melanocytes with abundant amphophilic cytoplasm, prominent nucleoli and large, vesicular nuclei that vary substantially in size and shape.

Identifier: ORPHA:289539
Parent terms: is a Inherited cancer-predisposing syndrome

Associated genes (1):
- BAP1 (BRCA1 associated deubiquitinase 1): disease-causing germline mutation(s), PMID:21956388
